# positive regulation of anion transmembrane transport

Organism: Rattus norvegicus
Source: Gene Ontology annotations
Aspect: biological process
Evidence codes: IMP mutant phenotype

Any process that activates or increases the frequency, rate or extent of anion transmembrane transport.

Genes annotated directly (3):
- Slc26a9 (solute carrier family 26 member 9): involved in, IMP PMID:23933130
- Slc26a4 (solute carrier family 26 member 4): involved in, IMP PMID:23933130
- Slc26a6 (solute carrier family 26 member 6): involved in, IMP PMID:23933130

Identifier: GO:1903961
Synonyms: up regulation of anion transmembrane transport; up-regulation of anion transmembrane transport; upregulation of anion transmembrane transport
Parent terms: is a positive regulation of monoatomic ion transmembrane transport; is a positive regulation of monoatomic anion transport; is a regulation of monoatomic anion transmembrane transport
Regulates: positively regulates monoatomic anion transmembrane transport
